Heparin-induced Thrombocytopenia
Rattus norvegicus, Rat Genome Database disease ontology annotations

The development of thrombocytopenia, as a result of the administration of one of the various forms of the anticoagulant heparin.

Identifier: DOID:9008208
Synonyms: heparin-induced thrombopenia; HIT
Parent terms: is a Drug-Induced Immune Thrombocytopenia
Evidence codes: ISO sequence orthology

Genes annotated directly (3):
- Fcgr2a (Fc gamma receptor 2A): ISO PMID:8772238
- Fcgr3a (Fc gamma receptor 3A): susceptibility, ISO PMID:15191947
- Il10 (interleukin 10): ISO PMID:22239992

Shown not to apply (1):
- Il10 : no association, ISO PMID:22239992
